RWDD2A (Homo sapiens): relations recorded in curated interaction databases

RWDD2A interacts with ARHGEF6 (IntAct/BioGRID) [PMID 32296183]; ATG7 (IntAct/BioGRID) [PMID 26186194, 28514442, 33961781]; CASP6 (BioGRID) [PMID 33961781]; DPYSL3 (BioGRID) [PMID 33961781]; ERBB3 (IntAct/BioGRID) [PMID 31980649]; GABARAP (BioGRID) [PMID 26186194]; MCMBP (IntAct/BioGRID) [PMID 32296183]; PSMB1 (IntAct/BioGRID) [PMID 32296183].